limb joint morphogenesis
Bos taurus, Gene Ontology annotations

The process in which the anatomical structures of a limb joint are generated and organized. A limb joint is a flexible region that separates the rigid sections of a limb to allow movement in a controlled manner.

Identifier: GO:0036022
Parent terms: is a anatomical structure morphogenesis; part of limb morphogenesis
Child terms with annotated genes: embryonic skeletal limb joint morphogenesis (1)
Aspect: biological process
Evidence codes: ISS sequence or structural similarity

Genes annotated directly (1):
- SULF1 (sulfatase 1): involved in, ISS

Further genes annotated to more specific terms (1):
- OSR1 (odd-skipped related transcription factor 1)
